# ICD10:C750

Organism: Homo sapiens
Source: DISEASES (Jensen lab), knowledge channel; confidence from 1 to 5

Genes annotated directly (1):
- CDC73 (cell division cycle 73): confidence 5, MedlinePlus
